GO Molecular Function Annotations 2015
Organism: Homo sapiens
Source: Harmonizome

PPP1CB (myosin-light-chain-phosphatase activity; Catalysis of the reaction: myosin light-chain phosphate + H2O = myosin light chain + phosphate. (Gene Ontology, GO_0050115))
NDUFAB1 (acp phosphopantetheine attachment site binding; Interacting selectively and non-covalently with the attachment site of the phosphopantetheine prosthetic group of an acyl carrier protein (ACP). (Gene Ontology, GO_0044620))
RBX1, RNF7, UBE2F, UBE2M (nedd8 transferase activity; Catalysis of the transfer of NEDD8 from one protein to another via the reaction X-NEDD8 + Y --> Y-NEDD8 + X, where both X-NEDD8 and Y-NEDD8 are covalent linkages. (Gene Ontology, GO_0019788))
SLC18A2, SLC6A4 (serotonin transmembrane transporter activity; Catalysis of the transfer of serotonin from one side of the membrane to the other. Serotonin (5-hydroxytryptamine) is a monoamine neurotransmitter occurring in the peripheral and central nervous systems. (Gene Ontology, GO_0015222))
SLC1A4 (l-hydroxyproline transmembrane transporter activity; Catalysis of the transfer of L-hydroxyproline from one side of a membrane to the other. (Gene Ontology, GO_0034590))
MVK (mevalonate kinase activity; Catalysis of the reaction: (R)-mevalonate + ATP = (R)-5-phosphomevalonate + ADP + 2 H(+). (Gene Ontology, GO_0004496))
CHUK, IKBKB, IKBKE (ikappab kinase activity; Catalysis of the reaction: ATP + IkappaB protein = ADP + IkappaB phosphoprotein. (Gene Ontology, GO_0008384))
AASS (saccharopine dehydrogenase activity; Catalysis of the cleavage of N6-(L-1,3-dicarboxypropyl)-L-lysine to release an amino acid (lysine or glutamate), with the concomitant reduction of an electron acceptor. (Gene Ontology, GO_0004753))
MINPP1 (inositol hexakisphosphate 2-phosphatase activity; Catalysis of the reaction: myo-inositol hexakisphosphate + H2O = myo-inositol 1,3,4,5,6-pentakisphosphate + phosphate. (Gene Ontology, GO_0052826))
G6PD, H6PD (glucose-6-phosphate dehydrogenase activity; Catalysis of the reaction: D-glucose 6-phosphate + NADP+ = D-glucono-1,5-lactone 6-phosphate + NADPH + H+. (Gene Ontology, GO_0004345))
MINPP1 (bisphosphoglycerate 3-phosphatase activity; Catalysis of the reaction: 2,3-diphosphoglycerate + H2O = 2-phospho-D-glycerate + phosphate. (Gene Ontology, GO_0034417))
INSR (insulin-activated receptor activity; Combining with insulin and transmitting the signal across the plasma membrane to initiate a change in cell activity. (Gene Ontology, GO_0005009))
CCL19, CCL25, CXCL13 (ccr10 chemokine receptor binding; Interacting selectively and non-covalently with a CCR10 chemokine receptor. (Gene Ontology, GO_0031735))
CPTP (ceramide 1-phosphate transporter activity; Enables the directed movement of ceramide 1-phosphate into, out of or within a cell, or between cells. (Gene Ontology, GO_1902388))
FN3K (fructosamine-3-kinase activity; Catalysis of the phosphorylation of fructosamine to form fructosamine-3-kinase. (Gene Ontology, GO_0030387))
BRCA2, ELP3, KAT2A (h3 histone acetyltransferase activity; Catalysis of the reaction: acetyl-CoA + histone H3 = CoA + acetyl-histone H3. (Gene Ontology, GO_0010484))
CMPK2, DTYMK (thymidylate kinase activity; Catalysis of the reaction: ATP + thymidine 5'-phosphate = ADP + thymidine 5'-diphosphate. (Gene Ontology, GO_0004798))
SLC26A1, SLC26A6, SLC26A7, SLC26A8 (oxalate transmembrane transporter activity; Catalysis of the transfer of oxalate from one side of the membrane to the other. Oxalate, or ethanedioic acid, occurs in many plants and is highly toxic to animals. (Gene Ontology, GO_0019531))
ATP5IF1, PLN (atpase inhibitor activity; Stops, prevents or reduces the activity of any enzyme that catalyzes the hydrolysis of ATP to ADP and orthophosphate. (Gene Ontology, GO_0042030))
SLC13A5 (succinate transmembrane transporter activity; Catalysis of the transfer of succinate, the dianion of ethane dicarboxylic acid, from one side of the membrane to the other. (Gene Ontology, GO_0015141))
MAP3K10, MAP3K11, MAP3K9 (jun kinase kinase kinase activity; Catalysis of the reaction: JNKK + ATP = JNKK phosphate + ADP. This reaction is the phosphorylation and activation of JUN kinase kinases (JNKKs). (Gene Ontology, GO_0004706))
PRELID1, PRELID2, PRELID3A, PRELID3B, TRIAP1 (phosphatidic acid transporter activity; Enables the directed movement of phosphatidic acid into, out of or within a cell, or between cells. Phosphatidic acid refers to a glycophospholipids with, in general, a saturated fatty acid bonded to carbon-1, an unsaturated fatty acid bonded to carbon-2, and a phosphate group bonded to carbon-3. (Gene Ontology, GO_1990050))
RBP4 (retinol transporter activity; Enables the directed movement of retinol into, out of or within a cell, or between cells. Retinol is vitamin A1, 2,6,6-trimethyl-1-(9'-hydroxy-3',7'-dimethylnona-1',3',5',7'-tetraenyl)cyclohex-1-ene, one of the three components that makes up vitamin A. (Gene Ontology, GO_0034632))
PDXP, PHOSPHO2 (pyridoxal phosphatase activity; Catalysis of the reaction: pyridoxal 5'-phosphate + H2O = pyridoxal + phosphate. (Gene Ontology, GO_0033883))
CROT (carnitine o-octanoyltransferase activity; Catalysis of the reaction: (R)-carnitine + octanoyl-CoA = (S)-octanoylcarnitine + CoA. (Gene Ontology, GO_0008458))
CYP4A11, CYP4A22, CYP4F2 (arachidonic acid omega-hydroxylase activity; Catalysis of the reaction: arachidonic acid + O2 + NADPH + H+ = 20-HETE + NADP+ + H2O. Arachidonic acid is also known as (5Z,8Z,11Z,14Z)-icosatetraenoic acid, and 20-HETE is also known as (5Z,8Z,11Z,14Z)-20-hydroxyicosa-5,8,11,14-tetraenoic acid. (Gene Ontology, GO_0052869))
TERT (telomeric template rna reverse transcriptase activity; Catalysis of the extension of the 3' end of a DNA strand by one deoxynucleotide at a time. Cannot initiate a chain de novo; uses the RNA subunit of the telomerase enzyme complex as its template. (Gene Ontology, GO_0003721))
VCP (deubiquitinase activator activity; Increases the activity of deubiquitinase, an enzyme that catalyzes the hydrolysis of various forms of polymeric ubiquitin sequences. (Gene Ontology, GO_0035800))
CLP1 (polyribonucleotide kinase activity; Catalysis of the reaction: NTP + 5'-dephospho-RNA = NDP + 5'-phospho-RNA. (Gene Ontology, GO_0051732))
DMGDH (dimethylglycine dehydrogenase activity; Catalysis of the reaction: N,N-dimethylglycine + electron-transfer flavoprotein + H2O = sarcosine + formaldehyde + reduced electron-transfer flavoprotein. (Gene Ontology, GO_0047865))
